Compound: BIMT 17
Species: Homo sapiens
Database: Probes & Drugs

Targets (5):
- HTR1A (5-hydroxytryptamine receptor 1A): biochemical pActivity 7.52
- HTR1B (5-hydroxytryptamine receptor 1B): biochemical pActivity 5.68
- HTR1D (5-hydroxytryptamine receptor 1D): biochemical pActivity 5.6
- HTR2A (5-hydroxytryptamine receptor 2A): biochemical pActivity 6.9
- HTR2C (5-hydroxytryptamine receptor 2C): biochemical pActivity 5.4
